Organism: Homo sapiens
Source: ChEA3 tissue library, prostate
Content: genes co-expressed with the factor in samples of this tissue

Co-expressed genes (300):
RP11-666F17.2, PIGCP2, CST4, OBP2B, SULT1C3, RP1-92C4.1, AXIN2, ATP8B4, CST1, SULT1C4, ITIH6, RNF43, ANKH, RASD1, IQSEC1, GALNT17, ALOX15B, PNKD, KREMEN1, CEL, ZNRF3, ADGRG4, MON1B, PLIN5, RP11-599B13.9,
ACOX3, RBMXL3, MYBPC1, SIM2, REPS2, IGHV3-37, LFNG, BCAS1, AC004911.2, BTLA, FEZF2, RP11-193I22.2, SIDT1, RP11-974F13.1, RNF157, SLC45A3, CTA-444M12.3, TSPAN1, CTB-152G17.5, HSD17B6, SHISA6, C2orf72, SP5, SSTR4, AMT,
AGFG2, MZB1, TRPM4, RP11-208G20.3, MED15P7, ITPR2, BOC, RP11-580J4.1, AFF3, RP11-379B18.1, RP11-95I19.1, PTP4A3, RP11-192H23.4, STUM, C2, PTPRN2, RET, TRAPPC12, CTDSP1, FMOD, CTD-2012J19.2, UGT1A11P, MTOR, SCUBE3, TRAK1,
CIB4, KLHL29, RP11-392O18.2, RP1-276J11.3, BBS5, SPDEF, RPL3P6, RP11-402L5.2, PLCL1, VIPR1, PROB1, CHRNA2, TCF3P1, CICP10, CREB3L2, NKD1, KLF4P1, RP11-802O23.4, KLK4, CLNK, GMDS, CTA-313A17.5, SLC13A3, AC005336.5, CYP4F2,
ANO7, ARL4AP2, TRGVA, RP1-66H9.1, STXBP6, AC083822.2, RP11-541E12.1, RP11-20L24.1, NKX6-3, IGKV3D-11, MAB21L2, ACAD8, RBM22P4, CTD-2278B20.1, RP11-241J12.1, FAUP2, IL1R1, ZBTB8OSP1, RAPGEF4, SLC38A9, RP11-359H3.1, TRPC7, TRBV7-8, FAM3D, EIF4BP4,
RP11-346C16.2, RP4-778K6.1, ANPEP, RP1-153P14.3, MTCO1P5, KALRN, SLC2A10, RP11-346C16.1, MAPK10, AC093166.1, RP11-132M7.2, RP11-12N13.1, TRGJP1, AZGP1P1, IGKV2D-30, HTR1E, RP11-274B21.5, YR211F11.2, POM121L4P, RP11-492M19.3, GYPB, RP11-148O7.2, TMEM150C, TRBJ2-3, TRBV7-7,
RP11-87N24.1, DEFT1P, CFAP144P2, MTCO1P8, UROC1, AC100821.1, MTCO1P29, MTND4P8, MAPRE1P3, RP11-790J24.2, AC093084.1, RP11-1396O13.1, KB-1073A2.1, AC013429.4, GPR20, COL6A4P2, MRPL9P1, OR6K5P, RP13-347D8.7, RP5-1003J2.4, OR2A5, POU5F1P6, CLPSL1, RP11-43P8.2, RPL7L1P8,
PRL, GLB1L3, RP11-311H10.7, AC010731.6, NDUFB4P1, LRIG1, HMGB1P17, RP11-220I1.4, RPL36AP29, CTD-2182N23.1, AC024162.2, RP3-329A5.1, CTD-2011G17.1, HTR3C, RP11-62G11.1, TERF1P5, CTD-2290C23.1, NSUN7, IGKV5-2, RP11-578O24.2, EPHA4, C2orf78, PLCZ1, AC005237.2, PTPN18,
MYH7B, SIPA1L3, TUBB3P1, RP11-700F16.2, GREB1, RP11-350G8.4, MTMR3, AC008264.4, RP3-382I10.3, CD207, BOLA2P3, RP11-552E4.3, RP11-503I22.2, PHKG1P2, RP11-812E19.13, HCRTR2, DNAH5, NR4A1, BOLA3P4, DEFA1, METTL21A, ELMOD3, SLC6A18, SLC2A12, AC125634.1,
ENPP7P11, DNAJC19P8, GSTA3, DTX2P1, TRH, HEMK1, CTD-2272G21.1, PGBD4P6, CCDC149, LYPD2, CUX2, SPCS2P3, AC005077.14, SLC22A23, RP11-458I4.2, MRPL42P2, ACSS1, RP5-1047A19.6, RP11-53M11.5, RPS3AP14, TRGVB, LRRC26, SLC12A9, RDH16, RPSAP43,
IGKV2D-28, PIGFP3, TRPM8, OR7E154P, KLF2, CTD-2014N11.3, RPS23P9, CTD-2014N11.1, AC007064.29, CTC-451A6.5, ILF2P1, SYT7, RP11-485M7.1, HTRA3, KRT8P30, BFSP2, EPO, TECPR1, JUND, PTPRM, PXYLP1, OR2A13P, C15orf40, AC072052.7, RP11-501M7.1,
SACK1E, ADRA2C, FOXP4, RABEP2, SELENOP, MAN2B2, TNRC18P1, ZBTB16, OR7E100P, CAMKK2, ANKRD66, GNG4, PLIN4, GORASP1, RP11-678D18.1, SOD3, EMILIN1, BGLAP, HMGN2P24, PNPLA7, HNRNPA1P22, PTPRO, DCHS1, RP11-588L15.1, PDZRN3

Transcription factor: SOX14 (SRY-box transcription factor 14)
